# apical tubulobulbar complex

Organism: Mus musculus
Source: Gene Ontology annotations
Aspect: cellular component
Evidence codes: IEA electronic annotation; ISO sequence orthology

Actin-based structures involved in establishing close contact between mature spermatids and Sertoli cells at the luminal end of the Sertoli cell.

Genes annotated directly (2):
- Actr3 (ARP3 actin-related protein 3): part of, ISO; IEA
- Dnm3 (dynamin 3): part of, ISO

Identifier: GO:0061828
Synonyms: apical TBC
Parent terms: is a tubulobulbar complex
